regulation of protein import into nucleus, translocation
Homo sapiens, Harmonizome dataset GO Biological Process Annotations

Any process that modulates the vectorial transfer of a protein from the cytoplasm into the nucleus, across the nuclear membrane. (Gene Ontology, GO_0033158)

Link: http://amigo.geneontology.org/amigo/term/GO:0033158
Set type: biological process
Association: gene-biological process associations from curated gene annotations
Measurement: association by literature curation

Genes (17):
- GAS6 (growth arrest specific 6)
- JAK2 (Janus kinase 2)
- IGF1 (insulin like growth factor 1)
- IL6 (interleukin 6)
- SIRT1 (sirtuin 1)
- TNFRSF1A (TNF receptor superfamily member 1A)
- CDKN1A (cyclin dependent kinase inhibitor 1A)
- CDK1 (cyclin dependent kinase 1)
- PDE2A (phosphodiesterase 2A)
- HSP90AB1 (heat shock protein 90 alpha family class B member 1)
- TXN (thioredoxin)
- MAVS (mitochondrial antiviral signaling protein)
- UBR5 (ubiquitin protein ligase E3 component n-recognin 5)
- PARP10 (poly(ADP-ribose) polymerase family member 10)
- MED1 (mediator complex subunit 1)
- OGG1 (8-oxoguanine DNA glycosylase)
- STING1 (stimulator of interferon response cGAMP interactor 1)
